# KEGG_MEDICUS_REFERENCE_CNTN2_INTERACTIONS

Organism: Homo sapiens
Source: MSigDB 2026.2.Hs, KEGG MEDICUS pathways

Pathway Definition from KEGG: (CNTN2,L1CAM,NRCAM,NCAM,APP,PTPRZ1) == CNTN2+CNTNAP2 -> (EPB41L3+SPTAN1+SPTBN2),KCNA1/2/4/6. CNTN2 interactions. Pathway ID: N01937. Pathway type: Reference. Pathway class: nt06546 IgSF CAM signaling.

Members (15):
- APP (amyloid beta precursor protein)
- CNTN2 (contactin 2)
- CNTNAP2 (contactin associated protein 2)
- EPB41L3 (erythrocyte membrane protein band 4.1 like 3)
- KCNA1 (potassium voltage-gated channel subfamily A member 1)
- KCNA2 (potassium voltage-gated channel subfamily A member 2)
- KCNA4 (potassium voltage-gated channel subfamily A member 4)
- KCNA6 (potassium voltage-gated channel subfamily A member 6)
- L1CAM (L1 cell adhesion molecule)
- NCAM1 (neural cell adhesion molecule 1)
- NCAM2 (neural cell adhesion molecule 2)
- NRCAM (neuronal cell adhesion molecule)
- PTPRZ1 (protein tyrosine phosphatase receptor type Z1)
- SPTAN1 (spectrin alpha, non-erythrocytic 1)
- SPTBN2 (spectrin beta, non-erythrocytic 2)

Exact source: N01937
